Transcription factor: ZNF564 (zinc finger protein 564)
Species: Homo sapiens
Database: ChEA3 tissue library, fibroblast
Content: genes co-expressed with the factor in samples of this tissue

Co-expressed genes (300):
THAP5, MRPS18C, CCDC90B, ATP5MK, LYPLAL1, DELEC1, RP11-117N2.2, KRABD5, SNRPE, MORN2, ADAM32, CTD-2021K4.1, PSMC6, AP3S1, ZRSR2, PPA1, NIFKP6, CALM2, UBE2D3, GNG5, GLRX3, PYURF, PLIN5, RGR, METTL5,
ARL4A, TMEM126B, UNC50, CD164, CATIP, SNAPC5, ARMC10, LSM5, PSMD10, ZNHIT3, CDC37L1, FCRL5, TMED5, TGDS, GLTPD2, TXNL1, RNF7, RAB1A, ERVMER34-1, SMIM15, ERVV-2, BLOC1S2, PIWIL2, CD160, ANKRD23,
TPST2, MTATP6P9, MRPS5, KLHL32, LAMTOR5, ZFAND6, RAP1B, AZGP1P1, UBE2E3, PSMA4, PDCD5, METTL23, CTD-2014N11.1, PTPRR, SRP9, NDST4, PSMA3, C18orf32, DNAH2, GGNBP1, GGPS1, BNIP3P1, GVINP1, SSBP1, ZNF774,
COA6, RIC3, SCAMP1, CHIC2, TUSC3, DRC8, MTRNR2L12, LY96, EEF1E1, RHOH, CAPZA2, NDUFAF4, NDUFAB1, FRMD4B, NUCLEOLINP1, FOSL1P1, MAGEB3, PIGP, TAMM41, UBLCP1, ACSM3, AP002962.1, ZNF580, AC005722.4, TRAPPC3L,
GLRX2, TFG, MPLKIP, ZNF706, METTL15, NDUFC2, KRT10, DCTN6, PPA2, EMC2, DNTTIP2, GTF3C6, RP11-627K11.1, EMC4, BCAS3, ERLEC1, NEMF, MTND2P33, CD28, HNRNPH2, HSPE1-MOB4, RBPJP5, BCAS2, HNRNPH1, NDUFAF6,
MS4A7, TMBIM4, BRCC3, NDUFB3, NUCB2, AC012454.4, LRRC43, DPY30, PSMD12, MTND1P10, SPATA7, FAM216B, SDCBP, SSX7, HBD, TCEAL8, RPUSD2, RP11-257K9.8, RP11-111F5.5, ARPC5, PIGF, AC093698.1, NDUFC1, SEC61G, ARID4B,
YAE1, RP11-366M4.11, EAF2, TBCC, CHURC1, PAIP2, COX16, SDAD1, GTF2A2, CFAP300, RP5-1198O20.5, HSPE1, TMEM167A, COMMD3, SNRPG, NF1P11, ZNF442, CNBP, CIAO2A, RPL9P28, MTCO1P2, CMC1, SRP19, ATG3, CRLS1,
GSDMB, GVQW1, CD59, ASB4, TYW2, NXNL2, NME7, ACSL6, TEFM, PPIAP21, DNAJC27, PSMD14, GLRA3, SLC4A1APP1, FAUP1, SH3BGRL, ARMCX1, ESYT3, TOMM5, ZNF793, NDUFB5, SPCS2, TNR, COQ10B, PPT2,
MRPL22, CARD16, CCN2, SPCS1, PKD2L2, JKAMP, RNF222, HNRNPA1P3, SLC4A1AP, DPM1, RAMAC, TBCCD1, BTF3L4, RP5-1000K24.2, CCDC12, MTRES1, CCDC112, BMS1P2, TRIAP1, OSTC, MOB4, TIMM17A, GTF2H2, KRR1, FAM185A,
PUS7L, S100A10, TPH2, EXOC1, BRMS1L, GLYAT, SV2C, RCHY1, SOX11, MRPS35, GPX6, PDCD10, ZNF665, DCAF13, RP11-154D6.2, DCPH1, ATP6AP2, STK17A, EIF1B, CLEC3A, ZNF181, RP11-113D6.10, COQ9, RBM48, EIF4E,
ALG5, RP11-44F14.1, KLHL9, PPP3CA, RPF1, TTPA, ZNF880, CIBAR1, HTN3, PLK2, ABHD14A, SKP1, LLNLR-285B5.1, CFAP69, XPA, ATP5MJ, VWC2, PTGES3, HOPX, RPS13, DCUN1D5, KLRG1, NCMAP, RAB2A, SMURF2P1,
ARF4, DYNC2LI1, ANAPC10, PSMA1, PRDX3, YWHAQ, APLF, HIBCH, ARL11, EPHX4, RBIS, ZNF20, BET1, BCAT1, RO60, MS4A6A, RP11-749H20.3, VBP1, PTP4A1, SUB1, NUDT2, PSMA2, TMEM243, SLC1A6, DUSP12
